Gene set: Kallmann Syndrome
Species: Homo sapiens
Database: Harmonizome dataset DisGeNET Gene-Disease Associations
Description: OMIM mapping confirmed by DO. [SN]. (Human Disease Ontology, DOID_3614)
Link: https://www.disgenet.org/browser/0/1/0/C1563719
Set type: disease
Association: gene-disease associations curated from genetic association studies
Measurement: genetic association by data aggregation from genome-wide association and other genetic association studies

Genes (85):
ACKR3 ADRA1A ADRA2B AMH ANK1 ANOS1 ARNT2 AXL BRD2 BRS3 CCDC141 CD44 CD55 CHD7 CSHL1 CXCR6 DCC DUSP6 EBF2 EDNRA EMX1 EMX2 EZR FEZF1 FGF1
FGF17 FGF8 FGFR1 FLRT3 FN1 GHRH GLI3 GNRH1 GNRHR GPR42 HESX1 HS6ST1 ICAM1 IHH IL17RD KISS1 KISS1R KRT20 LEP LEPR LPAR2 MS4A1 NDN NR0B1 NR5A1
NRP1 NRP2 NSMF NT5E NTN1 NTRK1 OTX2 PALM2AKAP2 PAX2 PCSK1 PLXNA1 POMC PRKAR2A PRL PROK2 PROKR2 PROP1 ROBO1 SCEL SEMA3A SEMA3E SEMA7A SERPINA4 SHOX SIX3
SOX10 SOX2 SOX3 SPRY4 SSTR4 STS TACR3 TSHZ1 TUBB3 WDR11
